Organism: Homo sapiens
Source: Enrichr library GeneSigDB
Set type: gene signatures transcribed from tables of published papers
Resource: https://pubmed.ncbi.nlm.nih.gov/22110038/

Genes (22):
TUBA3C TOP2A CKS1B TCEAL1 CDC25C AURKA FAM174A CHMP4C TRIP13 KIF23 TAP1 TUBA4A MKI67 CDK1 GGH NEO1 CEP55 SLC39A6 CDKN1A POLD1 CDC25B MCM3

Gene list: 17150101-Figure5a
Study: PMID:17150101
